Organism: Mus musculus
Source: Gene Ontology annotations
Aspect: molecular function
Evidence codes: IBA biological aspect of ancestor; IDA direct assay; IEA electronic annotation; ISO sequence orthology

Genes annotated directly (1):
- Glud1: enables, IDA PMID:20670938; IBA; ISO; IEA

GO term: L-glutamate dehydrogenase (NAD+) activity
Catalysis of the reaction: L-glutamate + NAD+ + H2O = 2-oxoglutarate + NH4+ + NADH + H+.
Identifier: GO:0004352
Parent terms: is a L-glutamate dehydrogenase [NAD(P)+] activity
